# COT

Organism: Homo sapiens
Source: Harmonizome dataset Kinase Library Serine Threonine Kinome Atlas
Set type: kinase
Association: substrate-kinase associations from high-thorughput phosphoproteomics data
Measurement: protein phosphorylation by PSPA

mitogen-activated protein kinase kinase kinase 8. This gene is an oncogene that encodes a member of the serine/threonine protein kinase family. The encoded protein localizes to the cytoplasm and can activate both the MAP kinase and JNK kinase pathways. This protein was shown to activate IkappaB kinases, and thus induce the nuclear production of NF-kappaB. This protein was also found to promote the production of TNF-alpha and IL-2 during T lymphocyte activation. This gene may also utilize a downstream in-frame translation start codon, and thus produce an isoform containing a shorter N-terminus. The shorter isoform has been shown to display weaker transforming activity. Alternate splicing results in multiple transcript variants that encode the same protein. [provided by RefSeq, Sep 2011] (NCBI Entrez Gene Database, 1326)

Genes (100):
- MTX3 (metaxin 3)
- PACS1 (phosphofurin acidic cluster sorting protein 1)
- STRIP1 (striatin interacting protein 1)
- LASP1 (LIM and SH3 protein 1)
- LIMA1 (LIM domain and actin binding 1)
- ZDHHC5 (zDHHC palmitoyltransferase 5)
- MBLAC1 (metallo-beta-lactamase domain containing 1)
- JUNB (JunB proto-oncogene, AP-1 transcription factor subunit)
- MADD (MAP kinase activating death domain)
- ELL (elongation factor for RNA polymerase II)
- PAICS (phosphoribosylaminoimidazole carboxylase and phosphoribosylaminoimidazolesuccinocarboxamide synthase)
- SAP30L (SAP30 like)
- CHGA (chromogranin A)
- KMT2A (lysine methyltransferase 2A)
- U2SURP (U2 snRNP associated SURP domain containing)
- PTK2 (protein tyrosine kinase 2)
- LARP4 (La ribonucleoprotein 4)
- NES (nestin)
- SPP1 (secreted phosphoprotein 1)
- TGFBR1 (transforming growth factor beta receptor 1)
- TDRKH (tudor and KH domain containing)
- CCT3 (chaperonin containing TCP1 subunit 3)
- EML4 (EMAP like 4)
- EIF5B (eukaryotic translation initiation factor 5B)
- NAB2 (NGFI-A binding protein 2)
- ARK2N (arkadia (RNF111) N-terminal like PKA signaling regulator 2N)
- CENPC (centromere protein C)
- SLC12A7 (solute carrier family 12 member 7)
- MIS18BP1 (MIS18 binding protein 1)
- MYO18A (myosin XVIIIA)
- ZBTB21 (zinc finger and BTB domain containing 21)
- BLM (BLM RecQ like helicase)
- GTF2I (general transcription factor IIi)
- CEP164 (centrosomal protein 164)
- BCCIP (BRCA2 and CDKN1A interacting protein)
- STUB1 (STIP1 homology and U-box containing protein 1)
- GPATCH8 (G-patch domain containing 8)
- STXBP4 (syntaxin binding protein 4)
- HSP90AB1 (heat shock protein 90 alpha family class B member 1)
- SEC23IP (SEC23 interacting protein)
- RCOR1 (REST corepressor 1)
- ZRSR2 (zinc finger CCCH-type, RNA binding motif and serine/arginine rich 2)
- GJA1 (gap junction protein alpha 1)
- SRC (SRC proto-oncogene, non-receptor tyrosine kinase)
- ZRANB2 (zinc finger RANBP2-type containing 2)
- TRIO (trio Rho guanine nucleotide exchange factor)
- NARS1 (asparaginyl-tRNA synthetase 1)
- PEX1 (peroxisomal biogenesis factor 1)
- RAB11FIP1 (RAB11 family interacting protein 1)
- SUDS3 (SIN3A corepressor complex component SDS3)
- ILF3 (interleukin enhancer binding factor 3)
- BMS1 (BMS1 ribosome biogenesis factor)
- WWC2 (WW and C2 domain containing 2)
- ODF2 (outer dense fiber of sperm tails 2)
- CBX3 (chromobox 3)
- SLC12A4 (solute carrier family 12 member 4)
- GTF3C1 (general transcription factor IIIC subunit 1)
- ATAD2 (ATPase family AAA domain containing 2)
- DHX15 (DEAH-box helicase 15)
- GPBP1 (GC-rich promoter binding protein 1)
- SAP30BP (SAP30 binding protein)
- WAPL (WAPL cohesin release factor)
- COPS3 (COP9 signalosome subunit 3)
- UBE2R2 (ubiquitin conjugating enzyme E2 R2)
- CDC34 (cell division cycle 34, ubiquitin conjugating enzyme)
- RSRC2 (arginine and serine rich coiled-coil 2)
- MEIS2 (Meis homeobox 2)
- RIN1 (Ras and Rab interactor 1)
- RIF1 (replication timing regulatory factor 1)
- USP16 (ubiquitin specific peptidase 16)
- FXR2 (FMR1 autosomal homolog 2)
- PPIG (peptidylprolyl isomerase G)
- RBM20 (RNA binding motif protein 20)
- MAP7 (microtubule associated protein 7)
- CTNNA1 (catenin alpha 1)
- STXBP5L (syntaxin binding protein 5L)
- PPP1R12A (protein phosphatase 1 regulatory subunit 12A)
- PPP6R3 (protein phosphatase 6 regulatory subunit 3)
- JAM3 (junctional adhesion molecule 3)
- PPIP5K2 (diphosphoinositol pentakisphosphate kinase 2)
- BRAP (BRCA1 associated protein)
- RCN1 (reticulocalbin 1)
- ANK2 (ankyrin 2)
- MYO9B (myosin IXB)
- HIRIP3 (HIRA interacting protein 3)
- RNF34 (ring finger protein 34)
- ERCC6L (ERCC excision repair 6 like DNA helicase)
- FOXO3 (forkhead box O3)
- EIF3D (eukaryotic translation initiation factor 3 subunit D)
- LEO1 (LEO1 component of Paf1/RNA polymerase II complex)
- DYNC1LI1 (dynein cytoplasmic 1 light intermediate chain 1)
- GNA15 (G protein subunit alpha 15)
- CLPX (caseinolytic mitochondrial matrix peptidase chaperone subunit X)
- ARMCX3 (armadillo repeat containing X-linked 3)
- NOP58 (NOP58 ribonucleoprotein)
- LCP2 (lymphocyte cytosolic protein 2)
- CEP170 (centrosomal protein 170)
- PARP1 (poly(ADP-ribose) polymerase 1)
- FAN1 (FANCD2 and FANCI associated nuclease 1)
- SPN (sialophorin)
